Set: FGFR1
Organism: Homo sapiens
Source: Harmonizome dataset KEA Substrates of Kinases
Set type: kinase
Association: substrate-kinase associations from low-throughput or high-throughput phosphoproteomics data
Measurement: association by data aggregation
fibroblast growth factor receptor 1. The protein encoded by this gene is a member of the fibroblast growth factor receptor (FGFR) family, where amino acid sequence is highly conserved between members and throughout evolution. FGFR family members differ from one another in their ligand affinities and tissue distribution. A full-length representative protein consists of an extracellular region, composed of three immunoglobulin-like domains, a single hydrophobic membrane-spanning segment and a cytoplasmic tyrosine kinase domain. The extracellular portion of the protein interacts with fibroblast growth factors, setting in motion a cascade of downstream signals, ultimately influencing mitogenesis and differentiation. This particular family member binds both acidic and basic fibroblast growth factors and is involved in limb induction. Mutations in this gene have been associated with Pfeiffer syndrome, Jackson-Weiss syndrome, Antley-Bixler syndrome, osteoglophonic dysplasia, and autosomal dominant Kallmann syndrome 2. Chromosomal aberrations involving this gene are associated with stem cell myeloproliferative disorder and stem cell leukemia lymphoma syndrome. Alternatively spliced variants which encode different protein isoforms have been described; however, not all variants have been fully characterized. [provided by RefSeq, Jul 2008] (NCBI Entrez Gene Database, 2260)
Link: http://www.ncbi.nlm.nih.gov/gene/2260

Genes (21):
- BCAR1 (BCAR1 scaffold protein, Cas family member)
- SYNCRIP (synaptotagmin binding cytoplasmic RNA interacting protein)
- FLRT3 (fibronectin leucine rich transmembrane protein 3)
- SH2D2A (SH2 domain containing 2A)
- GAB2 (GRB2 associated binding protein 2)
- FGFR1 (fibroblast growth factor receptor 1)
- CTTN (cortactin)
- FGFR3 (fibroblast growth factor receptor 3)
- FGFR2 (fibroblast growth factor receptor 2)
- FGR (FGR proto-oncogene, Src family tyrosine kinase)
- FRS2 (fibroblast growth factor receptor substrate 2)
- RPS6KA1 (ribosomal protein S6 kinase A1)
- PDP1 (pyruvate dehydrogenase phosphatase catalytic subunit 1)
- ZMYM2 (zinc finger MYM-type containing 2)
- NCAM1 (neural cell adhesion molecule 1)
- RPS6KA3 (ribosomal protein S6 kinase A3)
- PLCG1 (phospholipase C gamma 1)
- PDK1 (pyruvate dehydrogenase kinase 1)
- PKM (pyruvate kinase M1/2)
- LDHA (lactate dehydrogenase A)
- FLG (filaggrin)
